Phenotype: double inlet heart right ventricle
Species: Mus musculus
Database: Mouse Genome Informatics, Mammalian Phenotype annotations of single-gene genotypes
Description: congenital heart defect in which both atriums are connected to the right ventricle, with a hypoplastic left ventricle often present
Identifier: MP:0010434
Synonyms: DIRV; double inlet right ventricle
Parent terms: is a abnormal heart atrium and ventricle connection

Genes whose perturbation gives this phenotype (2):
- Morc2a (microrchidia 2A): Morc2a<em1(IMPC)Wtsi>/Morc2a<em1(IMPC)Wtsi>
- Cfap53 (cilia and flagella associated protein 53): Cfap53<em1(IMPC)Wtsi>/Cfap53<em1(IMPC)Wtsi>
